Organism: Homo sapiens
Source: Harmonizome dataset Pathway Commons Protein-Protein Interactions
Set type: interacting protein
Association: protein-protein associations from low-throughput or high-throughput protein-protein interaction data
Measurement: association by data aggregation

Genes (32):
MYO18A, CLU, NT5C, EEF1B2, SUGT1, DIAPH1, HIKESHI, GADD45GIP1, PRMT1, NDUFB4, NRDC, MTRES1, H1-0, BTF3L4, MRPL23, TSLIG1, SULT1A2, UFM1, MDP1, RPS15, SNCA, EIF5B, ACOT11, EIF4A3, MIEN1,
MTIF3, NDUFB8, PARP4, OXR1, RABGGTB, APP, UBC

Gene list: C9orf142
chromosome 9 open reading frame 142.  (NCBI Entrez Gene Database, 286257)
Link: http://www.ncbi.nlm.nih.gov/gene/286257
